TRNA Metabolic Process (GO:0006399)
Homo sapiens, Enrichr library GO Biological Process 2026

Set type: genes annotated to a Gene Ontology biological process
Resource: http://www.geneontology.org/

Genes (30):
SLFN13, LAGE3, POP7, GTF3C1, BRF1, TRDMT1, AARS1, TRMT1L, ADAT1, YARS2, TSEN2, CTAG1A, RPP21, CTAG2, TRMT1, POP1, ELAC2, TP53RK, DTD2, DARS2, METTL2B, METTL2A, ANG, FARS2, KARS1,
THG1L, DICER1, DTD1, SSB, RPP30
